TGIF2LX (TGFB induced factor homeobox 2 like X-linked)
Homo sapiens, ChIP-Atlas target genes

Method: ChIP-seq peaks within 1 kb of the transcription start site, averaged over public experiments; at most 1,000 genes are listed

Genes ranked by mean peak score (1000):
MTRNR2L2, MTRNR2L8, IPO4, MED23, WDR74, MTIF2, PEX3, ADAT2, DDX18, POLR2J3, METTL9, PSMF1, MRPL44, KANSL3, CDK5RAP1, DRG2, DCP1A, RPS7, C12orf57, SCAND1, NDUFAB1, RABGGTA, UBE2F, SNX17, EIF2B4,
GTF3C3, DDX1, VTA1, RAB5IF, NMBR, MKRN2, DYNLL1, RBM45, OPA1, STX16, SSBP1, SF3B6, RABL2B, FAM228B, WDR11, IRF9, SCRIB, EDC4, ZBTB45, CCAR2, AAR2, TAF1C, SLX9, COPS7B, SPATC1L,
UTP3, MARCHF7, SOS1, C6orf89, TERF2, PRMT5, TSN, TRIP4, SYNRG, POLR3E, RPL27, GSTA4, ZER1, SURF6, E2F4, TATDN3, PLEKHM3, NSL1, CPPED1, STX18, RTF2, PRRG2, NSFL1C, NOSIP, PABPN1,
AURKAIP1, SLC39A13, LRRC37A3, IQSEC3, COMMD2, ATG16L1, RHOT2, C18orf21, SMG8, PSMD3, ADPRS, TACO1, TIGD6, HMGXB3, RBM17, NUF2, FRG1, DRAP1, CHMP4B, C11orf68, RSAD1, EPN1, MTF2, DPY19L4, MFF,
ATP6V0D1, CCDC88A, ERLEC1, ASB3, NDUFS3, KBTBD4, ABI2, NDUFA10, DPP9, DMAP1, MRPL38, HEXIM1, RWDD1, KAT6A, HEATR5A, EIF2D, INTS12, GSTCD, CCDC83, HIBCH, CCDC59, TOX4, RAB2B, NXF1, KHK,
MRPL21, IGHMBP2, CIAO3, STAT1, CDK12, MRPS7, GGA3, MAZ, IDH3B, ATXN1L, ASB6, NSA2, GFM2, PRKRA, PJVK, PIKFYVE, RPS6KB2, UBE2J2, NME1-NME2, NME1, FITM2, TBL3, FBXW2, SNAP47, MRPS23,
MOB4, JMJD4, GTF2H3, EIF2B1, ATRN, ANKAR, TDP2, SMARCD2, POLDIP3, NFKBIA, HEXD, ACOT13, TMEM41A, CWC25, ABCC6, UBOX5, SLC60A2, LSM2, FASTKD5, DGAT1, DCAF10, SLC35B1, HAUS4, GORASP2, EIF1B,
TOMM22, EIF1AD, DYNLL2, BANF1, DYNLT2, NRL, MORN2, ERMARD, DHX57, DCAF11, CUL7, POLR2J, MRPL53, HINT3, EFTUD2, DNAAF19, PRICKLE4, PDRG1, OST4, GINS1, FRS3, E2F6, CHCHD5, AARS2, INTS1,
INO80B, COX16, CAB39, WRNIP1, FBRS, SLC24A1, INTS14, ZNF76, COASY, UCKL1, SEC14L1, RPS3A, USPL1, RBM28, POFUT1, PLAGL2, HMGB1, BOLA3, ZSCAN12, WDR45B, RETSAT, PPP4R3B, ZNF341, UQCC1, TEX261,
SNX29, POLR2C, ACYP2, ZNF846, TCEA2, TAF1B, SNRPB, CRLS1, CGRRF1, TUFM, STAM2, SH2B1, NOL7, HECTD1, YIPF2, TIMM29, MTHFD2L, EIF1, DNMT3A, WDFY1, RMDN2, MRPL20, ABCC10, USP30, SNRPB2,
PHF1, FOXJ3, FAM133B, CELF1, USP15, TVP23B, POLR3F, NAE1, DZANK1, ATAD2B, RPL38, NDUFAF1, MTRES1, MRPS31, KIF15, KIAA1143, ARL6IP1, TPRKB, NGEF, KRABD2, KCTD5, DYNC2I1, TUBB, NR1H2, MRTFB,
CSTF1, AURKA, SLC35F5, SLC33A1, GTF2H2C_2, GTF2H2C, UQCC4, BNIP1, ZNF593, TIGD1, THUMPD1, EIF4E2, C1orf232, TMEM242, SNF8, NOL11, DNAJC24, DCDC1, ZC3H10, TMEM230, SLX1B, SLX1A, MRPL1, BOLA2B, BOLA2,
NUP107, NKIRAS2, NAGK, MRPL24, HIF1AN, G6PC3, ZNF554, MRPL58, KCTD18, CMTR1, WDR35, TRAK2, STRADB, ROMO1, PSMB7, NFS1, MAP3K4, ENTPD6, DHRS13, CD2BP2, ASNSD1, ASDURF, TM9SF1, SSNA1, PPP1R3E,
JRK, CSNK2A1, ANAPC2, PPARD, NEURL2, GZF1, CTSA, TMEM68, TGS1, SRXN1, POR, GTF2H2, EEF2K, SPNS1, PHKB, MMUT, ITFG1, ENDOV, CENPQ, CCDC150, ABI1, ZCCHC4, TMC7, SF3A3, SCAMP3,
RAD54L2, PPIL3, PLCB1, NIF3L1, MAVS, HNRNPA1L2, HAAO, CTNNBL1, IFT38, BFAR, TRIB3, MRPS15, LSM11, LDAH, HERPUD1, GFM1, FBXO33, ERLIN2, ZNF609, SKIC2, SEC13, NELFE, MRPL55, MRPL40, KIF3B,
HIRA, GPX1, DPH7, AP5S1, TRNP1, INTS5, DHX8, CPLX2, CCZ1B, SCNN1G, RPL37, CENPB, CDC25B, VARS1, TTC4, THADA, SMIM8, SEPTIN2, PDF, NDUFS7, HDLBP, FAM168B, ZNF721, WDR24, TTPAL,
STAT3, PPP6C, PIGG, EXOSC6, TMEM101, TMED2, THAP10, SPAG16, PGBD1, LRRC49, CRBN, USP42, SRRM3, PNKD, NAA20, MRPL3, ETV4, CHD8, ADAM17, AAMP, SIK2, PSMA6, CENPBD1P, ATP5MC2, ZBTB4,
VPS4A, TRMT2A, RANBP1, POLR2A, BOLA2-SMG1P6, SMPD2, PPIL6, NOP58, MSANTD2, HIKESHI, GALK2, DPY30, COPS2, ALG10B, TOP3B, TINF2, TBCD, RUVBL1, MRPL16, EIF3D, ZNF34, MRPL33, MPV17, DUS1L, DENND4B,
WDR7, SNRPD1, PET117, NOP9, NFATC4, NDUFAF5, KAT14, GATAD1, ESF1, DPP8, DHRS1, CLCN7, API5, ADPGK, ZNF48, TOB1, TNFAIP3, PARK7, NOL8, NOC3L, L3MBTL1, FANCL, CENPP, TPM1, RPTOR,
RBBP5, POLE4, PAFAH2, NECAP2, NARF, LANCL2, EIF3CL, EIF3C, DHRS4L2, TUT1, SLC35E1, RMND1, RAD23A, MCAT, KAT8, ITM2C, ARK2N, DCPH1, ZMPSTE24, ZDHHC3, TRAPPC2L, SLC39A3, SIRT4, PRKAG1, NDUFAF4,
KLHL32, GALNS, FRA10AC1, EXOSC7, ENOSF1, ACBD4, ZFAND2B, PDCD6, PARL, NPAS4, COQ9, CIAPIN1, CANT1, ATP5MC3, ANKRD40, TSPAN10, TMEM208, SNRNP200, SEC62, OXA1L, NPLOC4, FBXL9P, BIRC6, ASF1A, ALG1,
ZNF425, ZNF398, ZGPAT, WWOX, TMEM222, RABL2A, PSMG3, MLEC, LIMK2, KIF22, FAM177A1, CCDC137, ARFRP1, ZNF668, ZNF646, ZNF286A, SLC44A1, POLR3G, NUS1, NPHP1, NOB1, MRPL28, MBLAC2, KLHDC10, DCTN1,
ZNF211, YWHAB, UBFD1, SULT1A4, SULT1A3, SMG5, POLE3, NHLRC1, NCBP3, EARS2, DNAJB4, DDX46, C9orf43, ZNF268, USP36, TGM2, TAF11, SNRPE, SMIM26, SGF29, SCAF11, SACM1L, RNF214, PSMC4, PRKN,
PKP4, PCSK7, PARP1, PACRG, NOC4L, ITFG2, IPO13, IMPDH2, FLOT1, DDX51, COQ7, C8orf33, BMS1, ATXN7L2, ARFGAP1, TTLL11, TOR1AIP1, TMEM214, SENP1, SECISBP2L, PFKM, LRRC59, XTBD1, CALM1, BIRC5,
ZNF335, ZNF322, TBC1D13, TAF3, RDH14, NFU1, MIS18BP1, GMCL1, GEMIN2, PEX39, ATXN2L, UTP4, SLC30A6, SLC15A4, SCFD1, PTCD1, PRKCE, PPIP5K2, H4C12, GIN1, DERPC, CPSF4, CHTF8, CBX1, C18orf32,
BRF2, AGFG1, STXBP6, STAU1, SCRN3, FASN, CLTC, CIRSR, AGK, ABT1, ZNF497, ZMIZ2, VCPKMT, SPTLC1, SLC35H1, MANBAL, HEBP2, DSP, ZNF106, TRPC4AP, RALGAPA1, NFAT5, CDK11A, CCT2, ASXL1,
ZNF337, WDR70, UBXN6, TMEM14A, SSB, SLC25A21, PSMD14, PPIL4, PINK1, PHF3, PGBD4, MCUR1, GSPT1, EMC7, ARL5A, TMEM127, NOL10, MRPS18C, MAP3K2, HM13, HELQ, CIAO1, ATR, VPS9D1, VAX2,
R3HCC1, PRDM4, MAP3K13, KIF1B, EPG5, EP400, EIF4A3, CTNNB1, COPS4, CENPS-CORT, CENPS, CCNC, ARPC3, AQR, ZNF436, SRR, SMG6, RBKS, PRPF18, PPP1R12C, PHF7, PGAP1, MDP1, GPCPD1, EEF2KMT,
DEF6, BAP1, BABAM2, AP3B1, ZNF26, SLC7A6OS, PRMT7, KMT2C, KIFC1, DHX16, CREM, COPS8, ANKEF1, ACTR3, XRN2, VPS28, TPD52L1, TEX2, TEX10, SLC25A40, RPL22, PPP1R21, NT5DC1, MTCH1, DNAJC11,
DBF4, COX7A2, CHGB, CASP8, BBS1, USP39, FYRD1, RPS21, RELA, MITD1, MAPT, KAT7, HBS1L, FZD5, FKBP1A, DR1, COMMD1, BUD13, TRMT61B, TMEM18, ST3GAL2, SLC9A8, RNF141, PRADC1, NME6,
GPN1, EIF4ENIF1, CYREN, COMTD1, CDT1, CCT7, CCDC121, ARFGAP2, TSC2, THOC5, SH3GL1, NUDT15, NTHL1, NCOA7, MTRF1L, COX7A2L, CDC14B, BECN1, B3GAT3, WDR43, TTC6, TMSB10, TBCB, SNX18, SETD6,
SCAI, REXO1, POLR2I, GFUS, GEMIN7, POFUT3, FOXA1, EXOC2, BCL2L2-PABPN1, BCL2L2, TMA16, SPOP, REXO5, NAT10, HIRIP3, ERI2, CCDC57, ZNF343, YKT6, VARS2, UNC50, TAB1, SNAP29, RRN3, PI4KA,
OSBPL7, NUP35, NOXA1, MDM4, HUS1, GAN, GALM, EIF4A1, COA5, ADRM1, TRIAP1, VMA12, TJAP1, TBPL1, REPS1, RAD52, POLDIP2, PGS1, FMNL3, DYNC2LI1, DNAJC16, C1orf115, BACC1, ALDOA, ZSCAN9,
VSNL1, TTC17, PCID2, NCBP2AS2, NCBP2, MRPS5, MRM3, LRRD1, GLOD4, SACK1D, CUL4A, ZNF706, USP19, TAMM41, SEC23A, NOP53, NELFB, METTL2B, CTCF, CAMLG, ARPC2, ABCF1, SHF, RPS10-NUDT3, RPS10,
RAB11A, IBA57, HGS, CRKL, COMMD9, CAMTA2, C12orf43, BPTF, ARL16, VPS72, TOMM6, TEDC2, TAS1R1, RUSF1, RLF, PCBP2, PALB2, NOL9, GEMIN6, FOXJ1, FANCD2, FAM76A, SIRAL2, DUSP11, DCTN5,
DCLRE1B, CNEP1R1, ATG5, AP4B1, ZNF354B, WDR36, TXNDC11, SUPT7L, STK4, SLC4A1AP, PXMP2, PTMA, PRND, POLE, NTAN1, NANP, MRPL12, KANK2, FUS, FDXACB1, FDX2, ERCC4, CYBC1, CTR9, CCNT2,
CFAP68, ZBTB34, TBC1D19, SLC25A19, SCAP, NFE2L1, MAPK8IP3, LEMD2, ITPR1, GATB, FAM162A, EMC8, EEFSEC, DHX9, DCAF12, COX4I1, MIX23, CSTPP1, ARL8B, APMAP, ZNF891, ZNF576, ZNF500, ZNF10, TNS1,
WHR1, SLC35E2A, RPS15, RPL29, PRDX1, PDAP1, NDUFB3, KRR1, KIF16B, IRGQ, GTF2H4, GDPD5, HYCC2, EIF3F, DXO, CPSF1, ZNG1B, BUD31, ARMC9, ADIPOR1, ZNF274, YIPF3, UGCG, TRMU, SRRT,
POLR1C, NOL12, MRPS33, MAF1, HARS2, HARS1, ERI1, DNAJB12, BCLAF1, ASPSCR1, AFTPH, TRIM46, SOCS5, RPL35, RGPD8, RGPD5, PSMA1, NUP93, NOMO3, NOMO1, MYH7B, KRTCAP2, MATCAP1, IDH1, GSS,
GRPEL2, GHITM, DHODH, DDX56, DDX42, CCDC47, ARPC5L, AGL, ABCF3, STEAP1, RTEL1, REXO4, PSMB5, PHOSPHO2, PELP1, NSUN6, NHEJ1, NDUFB6, MT1X, LRP12, FBXW8, ERN1, DNAJC22, DIAPH1, DENR
